Organism: Saccharomyces cerevisiae S288C
Source: Gene Ontology annotations
Aspect: molecular function
Evidence codes: EXP inferred from experiment; IEA electronic annotation; IMP mutant phenotype; RCA reviewed computational analysis

Genes annotated directly (1):
- GLO1: enables, EXP PMID:11050082; IMP PMID:8824231; IEA; RCA (part of methylglyoxal catabolic process; occurs in cytosol; has input methylglyoxal; has input glutathionate(1-); has output (R)-S-lactoylglutathionate(1-))

GO term: lactoylglutathione lyase activity
Catalysis of the reaction: (R)-S-lactoylglutathione = glutathione + methylglyoxal.
Identifier: GO:0004462
Parent terms: is a carbon-sulfur lyase activity
